# NSC-133896

Organism: Homo sapiens
Source: DGIdb

Targets (6):
- CYP1A2 (cytochrome P450 family 1 subfamily A member 2): DTC
- CYP2C19 (cytochrome P450 family 2 subfamily C member 19): DTC
- CYP2C9 (cytochrome P450 family 2 subfamily C member 9): DTC
- CYP2D6 (cytochrome P450 family 2 subfamily D member 6 (gene/pseudogene)): DTC
- CYP3A4 (cytochrome P450 family 3 subfamily A member 4): DTC
- POLI (DNA polymerase iota): DTC
